Organism: Arabidopsis thaliana
Source: miEAA, GO Annotations indirect mature

microRNAs (1):
- ath-miR859

microRNA set: plasmodesma (GO:0009506)
